Organism: Caenorhabditis elegans
Source: WormEnrichr library Coexpression Predicted GO Biological Process 2018
Set type: genes predicted for the term from their co-expression with genes already linked to it

Genes (132):
acr-7, amt-2, apl-1, ark-1, atat-2, atf-2, C01C4.3, cal-2, cal-8, calf-1, casy-1, cav-2, ceh-20, ceh-89, cex-1, cfap-20, che-13, cka-2, cmk-1, cng-1, cpd-2, cpx-1, crn-2, cwn-1, daf-19,
dlg-1, dma-1, dop-6, dsc-1, dyb-1, dyc-1, dyf-19, dyf-6, E02A10.3, efn-2, ets-5, ets-9, exc-5, F18H3.4, F36F2.1, F43B10.1, F54B8.4, F56D2.5, fax-1, flp-22, fos-1, galt-1, gcy-33, gid-2, gldi-7,
glr-8, gpa-14, gpa-9, gpc-1, his-71, hlb-1, hlh-8, ins-18, irg-2, irk-1, jun-1, K03A1.4, klf-3, ldb-1, lev-1, lev-8, lin-11, lin-39, lrch-1, mab-5, marc-4, mig-10, mps-2, ncs-1, nhr-277,
nhr-3, nhr-49, nlp-7, nphp-4, phaf-1, pir-2, pmk-3, R07E4.3, rab-19, rab-28, rabr-1, rei-2, rgef-1, rgs-3, ric-4, riok-3, rnt-1, rrc-1, rsl-24D1, sdn-1, sdpn-1, sem-4, sid-5, skr-3, snt-3,
snt-6, sod-4, sox-3, sqst-1, srh-149, srh-213, srh-277, stg-1, stn-1, sulp-3, sup-12, T07A9.12, T23G4.2, tap-1, tmem-218, tni-1, toca-1, twf-2, twk-14, unc-115, unc-129, unc-75, unc-97, vab-3, vav-1,
W05B10.4, xbx-1, Y105E8A.20, zak-1, ZC8.6, zip-2, ZK792.7

Gene list: regulation of protein modification process (GO:0031399)
